# CREB3L4 human tf ARCHS4 coexpression

Organism: Homo sapiens
Source: Enrichr library ARCHS4 TFs Coexp
Set type: genes whose expression correlates most with the named gene across public RNA-seq samples
Resource: http://amp.pharm.mssm.edu/archs4

Genes (299):
TFAP4, SREBF1, KIF12, TMEM69, STARD10, CBR4, RPL12P18, GSE1, SYTL2, ABCC5, MCCC2, SYNGR2, RHPN1, NABP2, FASN, ZNF662, RNF222, FOXA1, C9orf152, SLC29A2, ARHGEF38, MYO6, SLC45A3, CDC42BPG, MTG1,
PIMREG, NECTIN4, DDR1, AZGP1, JPT2, PRAC1, CLDN3, SCGB2A1, ERG, SYCP2, CAMSAP3, XBP1, TRPM4, RNPS1P1, SPINT1, HSPA8P3, GSTM3, ISYNA1, IL17RC, RHBDF1, ESR1, CORO1B, TROAP, DEGS2, KLK4,
CPAMD8, INHA, GREB1, TFAP2C, ENOSF1, COMT, ESRP2, STEAP1, RABEP2, EIF4EP5, LURAP1L, SH3GLB2, IGSF3, MXD3, SLC35F2, GGCT, THEM6, STAG3L3, BCL11A, ZNF350, EMID1, OAF, CASZ1, CLN3, MLC1,
LRRC26, NPDC1, ST14, TELO2, CDH1, SPON2, OACYLP, BICDL2, PCDHA8, TRIM37, FAM174B, SERPINB1, LLGL2, AC006011.4, PRKD1, SAPCD2, TOB1, RP11-697E2.6, CRACR2B, CYP4Z1, ATP8A2P1, HEXD, CHRNA2, STEAP2, AGR3,
MUC1, TRIM33, TDRD1, TMEM141, ARRDC1, TMPRSS13, SUMF2, CYP4F23P, MGP, JUP, HAGHL, SMARCD2, PAK4, CATSPER3, SMIM22, GSTZ1, SACK1H, MRPL37, MUCL1, WWC1, CCNB2, ARFIP2, LRRC75B, CPT1A, HID1,
ABCC11, NAALADL2, SEMA3C, NHERF1, RPS6KB1, ZBTB42, SLC25A29, KRT8, NHSL3, BCAM, TMC4, PPDPF, DUX4L28, CYP4Z2P, HSPB1, NMRAL1, PPP2R1A, TRPM8, CMTM3, EPN3, SPINK8, ANXA9, ASXL3, PAQR7, AMHR2,
SCGB2A2, RPSAP8, ZNF552, KRT19, LETM1, FLAD1, EFHD1, HMG20B, H2AJ, SFXN2, EIF2A, TM7SF2, LMAN2, SLC39A6, IRX5, INHBB, CYTL1, GPRIN2, NT5DC1, MKRN2OS, PLEKHF2, CBX2, SSH3, CTD-2369P2.10, APPBP2,
TRGV9, CRABP2, IRX3, WDR88, ZMYND8, MROH8, TJP3, AP1M2, TMPRSS2, C11orf52, RITA1, CCDC149, ERBB3, CNKSR1, TMEM248, SLC39A1, ANKRD10, PROM2, RAD51C, MRPL57, CTC-563A5.4, C21orf58, AC069063.2, RP11-163E9.1, GABPB1,
ACP3, HNRNPA1P55, URAHP, TBX1, PDK3, NKX3-1, ICA1, GATA2, PRLR, SLC18A2, CANT1, PIP, PRMT6, MLPH, ZG16B, PXMP4, GATA3, TSEN2, NAA80, TFF1, EHF, TDRD5, GALNT6, SLC22A11, TRPV6,
TSTD1, IQANK1, TMED3, CYB561, FOXI1, RP11-1415C14.3, MRPL24, MSTO1, NUMA1, CTPS2, TMEM64, TESMIN, GRHL2, SIM2, SPINT2, FBXO43, MAPK7, AF131216.1, TSPAN13, MYO5C, FAM30B, RP11-815J4.7, RGL2, AR, PATZ1,
TIMM8A, VWA1, OSTN, IQCE, KIF22, LMX1B, SRMS, BSPRY, ARHGAP8, BNIPL, TTC39A, RAB25, ATP2C2, VOPP1, C10orf95, ST13P20, HOOK2, AGR2, TCTN1, SCUBE2, SRSF11, KAZALD1, GUSBP2, NDUFB7, TRPS1,
METTL13, SCGB1D2, ALDH3B2, ZNF217, KLK2, ACACA, RMND5B, ATXN7L2, CRISP3, PIGM, ABHD13, ELF5, EMP2, TMEM184A, MTMR14, KCTD3, SOX12, HOXB13, SLC9A2, BCAS3, CLDN8, CDS1, CLDN4, AC003002.6
